# cellular response to lectin

Organism: Rattus norvegicus
Source: Gene Ontology annotations
Aspect: biological process
Evidence codes: IEP expression pattern; ISO sequence orthology

Any process that results in a change in state or activity of a cell (in terms of movement, secretion, enzyme production, gene expression, etc.) as a result of a lectin stimulus. A lectin is a carbohydrate-binding protein, highly specific for binding sugar moieties.

Genes annotated directly (3):
- Myc (MYC proto-oncogene, bHLH transcription factor): involved in, IEP PMID:2200903
- Plcg2 (phospholipase C, gamma 2): involved in, ISO
- Syk (spleen associated tyrosine kinase): involved in, ISO

Further genes annotated to more specific terms (11):
- Klrc1 (killer cell lectin like receptor C1)
- Klrh1 (killer cell lectin-like receptor subfamily H, member 1)
- Klrc2 (killer cell lectin like receptor C2)
- Clec7a (C-type lectin domain containing 7A)
- Klre1 (killer cell lectin like receptor E1)
- Tyrobp (transmembrane immune signaling adaptor Tyrobp)
- Clec4a (C-type lectin domain family 4, member A)
- Klrd1 (killer cell lectin like receptor D1)
- Klrk1 (killer cell lectin like receptor K1)
- Klri2 (killer cell lectin-like receptor family I member 2)
- Klri1 (killer cell lectin-like receptor family I member 1)

Identifier: GO:1990858
Parent terms: is a response to lectin
Child terms with annotated genes: stimulatory C-type lectin receptor signaling pathway (13)
